ICD10:E76
Homo sapiens, DISEASES (Jensen lab), knowledge channel; confidence from 1 to 5

Genes annotated directly: confidence 5, MedlinePlus | confidence 4, UniProtKB-KW (8):
- ARSB (arylsulfatase B)
- GNS (glucosamine (N-acetyl)-6-sulfatase)
- GUSB (glucuronidase beta)
- HGSNAT (heparan-alpha-glucosaminide N-acetyltransferase)
- IDS (iduronate 2-sulfatase)
- IDUA (alpha-L-iduronidase)
- NAGLU (N-acetyl-alpha-glucosaminidase)
- SGSH (N-sulfoglucosamine sulfohydrolase)

Genes annotated directly: confidence 4, UniProtKB-KW (6):
HYAL1 VPS33A ARSK SUMF1 GLB1 GALNS
